Organism: Homo sapiens
Source: DIANA-TarBase v9

Targets supported by HITS-CLIP (399):
ABCA3, NSD1, AQR, ATP6AP2, PPDPF, BRD4, SLCO3A1, DUS4L-BCAP29, VDAC3, POLR1A, MED14, AP2A1, TMEM263, RNF19A, ABCA2, KBTBD2, SLC25A4, NOTCH2, TANC2, GCN1, BICC1, ETV6, RBM41, DDX6, PTBP3,
TOMM70, KMT2B, H2AC14, SLAIN2, EFL1, HINFP, HDAC4, SEC24A, GLB1L2, EIF3A, KLHL26, PPP1R12A, FASN, ERCC6, TMEM245, ST14, ATP5F1B, COPA, BSG, ZBTB7A, CDC6, BBX, YWHAG, SLC7A5, CDK1,
CPS1, PLEKHA1, ACP1, MGA, KDM2A, POLB, TIGD1, NFAT5, PITPNM1, FUBP1, TENT4B, TMEM39A, ZNF507, ALPI, MBD6, OAZ1, ENSG00000285827, WDR5, RAB18, KIF11, PRKDC, NSFL1C, TJP1, PDE4D, PTPN23,
SENP1, GNAI3, SETDB1, ENSG00000257341, FAM222B, GAB1, SERINC3, NPTX1, EDF1, WDR44, ABI2, SLC11A2, CALM1, ACTB, HSP90AB1, TIMP2, LAMP1, H2AC4, SDC2, SMCHD1, GON4L, POU2F1, DNAJC6, MT-ND1, MTMR6,
LGR4, SYBU, MKI67, ARAP3, HCFC1, AFF1, CCZ1B, VAPA, LIFR, MBD2, POLE, HERC4, ACSL3, DICER1, PTGS1, IL6ST, ADAMTS5, CENPB, CD2AP, GATA2, VLDLR, DHCR7, NONO, ATAD2B, LATS1,
NKTR, CNEP1R1, MT-ATP6, FUS, BAZ2A, IFNAR1, TM9SF4, PTPN4, CMIP, WDHD1, CAMSAP2, CAPZB, CALR, DOK4, UTRN, HGS, STX3, CREBBP, ATP1B3, SDC3, UBE2N, ONECUT2, MTPN, OTULIN, ARF1,
ATMIN, SPEN, MAPK6, KCTD20, ADIPOR1, SMIM19, PTPN13, MTCH2, PRRC2A, TAF9B, ACAP2, APP, SPG21, STAU1, GPSM2, RPL5, RCCD1, MEF2D, EI24, TRIO, ENTPD7, PRPF4, LOC112694756, BCL2L11, KMT2A,
MT-CO2, CRIP1, EEIG2, TTC9C, BUB3, PRRC2C, ACTG1, TMEM248, SMAD7, MBNL2, MAPKAPK2, HOXC13, KIF3B, PPP1CB, PHLDB2, AARS1, MIDN, CD276, PCBP2, CD55, HIPK3, TTYH3, ATG2A, EMSY, TPT1,
TEX2, ATM, DUSP1, PIK3C2B, ATF6B, ENSG00000286268, SRSF7, DNAJC21, TMOD3, ENSG00000273734, SURF4, FURIN, BCL6, UBR4, DIAPH1, FZD6, DUSP10, EMP2, RHOBTB3, RC3H2, MPZL1, H3C2, FBN1, RNF123, DYNC1H1,
CASK, RPS15, AP3M1, UGDH, IRF2BP2, GSDME, ALDOA, PTPN11, ERLIN1, YWHAB, CACNB2, PSMB7, EIF3J, ZXDB, ATXN7, MICAL2, TMEM201, DENND1A, DDX17, MAT2A, CDC25A, FAF1, FGFR1, PTRHD1, CHERP,
AKT1S1, MNT, RDH10, NTSR1, AHDC1, CYCS, CCND1, ENSG00000273088, BCOR, CTDSPL2, SF3B3, YTHDF1, H3C3, KIAA0040, MORF4L2, NET1, NXF1, PHF3, POLR2J3, SLC6A6, FSD1L, TNRC6B, GNAS, MT-ND4, RPL29,
KRTCAP2, PON2, ZC3H6, OGA, MAP1B, ETV3, TXLNG, RTL8C, OTX1, INF2, TET3, MOSMO, TYSND1, BPNT2, NDUFS6, SLC38A2, DAG1, TNFRSF10B, MED25, ASCC3, DGCR8, TES, ENSG00000262526, EPG5, TCEAL9,
GRN, MAP4, USP31, TIPARP, RETREG3, MT-ND2, KMT2D, CLASP2, CNOT9, ABCC2, HUWE1, E2F3, LRPPRC, LEMD3, APEX1, EIF4G2, GABARAP, ZNF680, STARD7, PTEN, GAPDH, PIM1, BCAS3, GTF2A1, DIXDC1,
TACC1, PLEC, AGO4, SET, URGCP-MRPS24, ATP9A, UGGT1, REXO4, YWHAZ, DMXL2, CTNNAL1, ALPL, BLTP1, MYOF, CDK2, COPS7A, RNF217, SLC16A6, RPL27, PPT2, H2AC15, SF3B1, RAD23B, BAG4, KCTD12,
MRPL2, SLMAP, PRPF8, RP2, KLHL13, ATP1B1, PRAG1, VASH2, SUB1, LRRC59, PLP2, ZBTB10, USP53, PTP4A2, SERPINH1, MT-ND5, CRIM1, RFX7, NUP188, SREBF2, BABAM2, MTARC1, CLSTN1, ANKRD52, PLS3,
IMMT, TBL1X, TASOR2, ATP6V0C, CCT5, UBR1, DROSHA, CHD8, CIAO2A, NR2C2AP, SACK1D, POGZ, PLAG1, REEP5, MYO10, PPP1CC, GREB1, DEK, ARL6IP5, GIGYF1, ENSG00000260272, FNDC3B, ITPRID2, CELF1

microRNA: hsa-miR-1293
